Organism: Caenorhabditis elegans
Source: Alliance of Genome Resources disease annotations
Evidence codes: IEA electronic annotation

Associated genes (10):
- aars-2 (Alanine--tRNA ligase, cytoplasmic): implicated via orthology, IEA based on ALA1 (Sce)
- anc-1 (Calponin-homology (CH) domain-containing protein;KASH domain-containing protein;Nuclear anchorage protein 1): implicated via orthology, IEA based on SYNE1 (Hsa)
- F07C6.4 (Cytohesin Ubiquitin Protein Inducing domain-containing protein;FERM domain-containing protein): implicated via orthology, IEA based on FRMD4A (Hsa)
- lhgd-1 (L-2-hydroxyglutarate dehydrogenase, mitochondrial): implicated via orthology, IEA based on L2HGDH (Hsa)
- mks-5 (Protein fantom): implicated via orthology, IEA based on RPGRIP1L (Hsa)
- nte-1 (Patatin-like phospholipase domain-containing protein ZK370.4): implicated via orthology, IEA based on sws (Dme)
- nte-2 (Putative patatin-like phospholipase domain-containing protein M110.7): implicated via orthology, IEA based on sws (Dme)
- polg-1 (DNA-directed DNA polymerase): implicated via orthology, IEA based on POLG (Hsa)
- unc-2 (Voltage-dependent calcium channel type A subunit alpha-1): implicated via orthology, IEA based on Cacna1a (Mmu)
- vps-13A (Vacuolar protein sorting-associated protein 13): implicated via orthology, IEA based on VPS13 (Sce)

Further genes annotated to more specific terms (103):
- atg-5 (Autophagy-related protein 5)
- atg-7 (Ubiquitin-like modifier-activating enzyme ATG7)
- atl-1 (Serine/threonine-protein kinase ATR;non-specific serine/threonine protein kinase)
- atm-1 (Serine/threonine-protein kinase ATM)
- atx-2 (Ataxin-2 homolog;Sm domain-containing protein)
- atx-3 (Ataxin-3 homolog)
- bec-1 (Beclin homolog)
- ben-1 (Tubulin beta chain)
- brf-1 (B-related factor 1)
- C05D11.1 (uncharacterized protein)
- C56C10.6 (Protein kinase domain-containing protein)
- cah-3 (Putative carbonic anhydrase 3)
- cah-5 (Putative carbonic anhydrase 5)
- cah-6 (Carbonic anhydrase)
- camt-1 (Calmodulin-binding transcription activator homolog 1)
- cat-1 (Major facilitator superfamily (MFS) profile domain-containing protein)
- cat-2 (Biopterin-dependent aromatic amino acid hydroxylase family profile domain-containing protein;Tyrosine 3-monooxygenase)
- cca-1 (Voltage-dependent T-type calcium channel subunit alpha)
- ccb-1 (Guanylate kinase/L-type calcium channel beta subunit domain-containing protein)
- ccb-2 (SH3 domain-containing protein)
- cdh-4 (Cadherin-4)
- che-11 (WD_REPEATS_REGION domain-containing protein)
- chn-1 (E3 ubiquitin-protein ligase CHIP)
- coa-7 (Cytochrome c oxidase assembly factor 7 homolog)
- coq-8 (Atypical kinase coq-8, mitochondrial)
- cwf-19L1 (CWF19-like protein 1 homolog)
- D2045.5 (non-specific serine/threonine protein kinase)
- dab-1 (PID domain-containing protein)
- DC2.5 (DeHydrogenases, Short chain)
- dhs-7 (NAD(P)-binding protein)
- dhs-8 (SDR family NAD(P)-dependent oxidoreductase)
- dnj-21 (Mitochondrial import inner membrane translocase subunit TIM14)
- E04F6.15 (DeHydrogenases, Short chain)
- eef-2 (Elongation factor 2)
- egl-27 (Egg-laying defective protein 27;GATA-type domain-containing protein)
- F09G2.8 (putative phospholipase D F09G2.8)
- F21D5.5 (uncharacterized protein)
- F22G12.4 (ANK_REP_REGION domain-containing protein;FYVE-type domain-containing protein)
- F32A5.8 (DeHydrogenases, Short chain)
- F35C11.3 (Protein kinase domain-containing protein)
- F54H5.2 (Protein kinase domain-containing protein)
- frh-1 (Frataxin, mitochondrial)
- gfat-1 (glutamine--fructose-6-phosphate transaminase (isomerizing))
- gldi-2 (EGF-like domain-containing protein)
- glr-7 (GLutamate Receptor family (AMPA))
- glt-4 (Amino acid transporter;Putative sodium-dependent excitatory amino acid transporter glt-4)
- grdn-1 (Girdin homolog)
- hda-4 (Histone deacetylase 4)
- hsp-1 (Heat shock protein hsp-1)
- itm-2 (Integral membrane protein 2)
- itr-1 (Inositol 1,4,5-trisphosphate receptor itr-1)
- K04F10.1 (AXH domain-containing protein)
- K06H7.8 (Putative serine/threonine-protein kinase K06H7.1)
- K10H10.6 (Ketoreductase domain-containing protein)
- kars-1 (Lysine--tRNA ligase)
- let-756 (Protein let-756)
- M05D6.1 (Protein kinase domain-containing protein)
- mec-7 (Tubulin beta-1 chain)
- mgl-2 (G-protein coupled receptors family 3 profile domain-containing protein)
- mppa-1 (Mitochondrial-processing peptidase subunit alpha)
- mre-11 (Double-strand break repair protein mre-11)
- nep-2 (Neprilysin-2)
- nhx-2 (Na(+)/H(+) exchanger protein 2)
- nhx-6 (Sodium/hydrogen exchanger)
- nol-56 (Nucleolar protein 56)
- pcn-1 (Proliferating cell nuclear antigen)
- pkc-2 (Protein kinase C;Protein kinase C-like 2)
- pnpt-1 (polyribonucleotide nucleotidyltransferase)
- prdx-3 (putative peroxiredoxin prdx-3)
- puf-9 (PUM-HD domain-containing protein)
- rab-3 (Ras-related protein Rab-3)
- rfc-1 (Replication factor C subunit 1)
- rpc-2 (DNA-directed RNA polymerase subunit beta)
- scyl-1 (Protein kinase domain-containing protein)
- shl-1 (BTB domain-containing protein)
- shw-1 (BTB domain-containing protein)
- snx-13 (PX domain-containing protein;PXA domain-containing protein;Sorting nexin-13)
- snx-14 (Sorting nexin-12)
- sorf-2 (Suppressor of organelle fusion 2)
- spg-7 (AFG3-like protein spg-7)
- sur-6 (Serine/threonine-protein phosphatase 2A regulatory subunit sur-6)
- T05C3.6 (Carb-bd_dom_fam9 domain-containing protein;PLD phosphodiesterase domain-containing protein)
- tag-191 (Protein kinase domain-containing protein)
- tat-1 (Phospholipid-transporting ATPase tat-1)
- tbb-1 (Tubulin beta chain)
- tbb-2 (Tubulin beta-2 chain)
- tbb-4 (Tubulin beta-4 chain)
- tbp-1 (TATA-box-binding protein)
- tdp-1 (Tar DNA-binding protein homolog 1)
- tdpo-1 (Tyrosyl-DNA phosphodiesterase 1;UBC core domain-containing protein;putative tyrosyl-DNA phosphodiesterase)
- tdpt-1 (5'-tyrosyl-DNA phosphodiesterase)
- top-1 (DNA topoisomerase 1)
- trp-1 (Transient receptor ion channel domain-containing protein;Transient-receptor-potential-like protein)
- ttbk-7 (Protein kinase domain-containing protein)
- twnk-1 (SF4 helicase domain-containing protein)
- uba-5 (Ubiquitin-like modifier-activating enzyme 5)
- ufm-1 (Ubiquitin-fold modifier 1)
- unc-70 (Spectrin beta chain)
- vps-11 (Vacuolar protein sorting-associated protein 11 homolog)
- vps-13D (Ricin B-type lectin domain-containing protein)
- vps-41 (Vacuolar protein sorting-associated protein 41 homolog)
- Y56A3A.16 (Rubicon Homology domain-containing protein)
- zfh-2 (Zinc Finger and Homeobox;Zinc finger homeobox protein 4;Zinc finger protein)

Disease: cerebellar ataxia
A hereditary ataxia that is characterized by ataxia originating in the cerebellum.
Identifier: DOID:0050753
Synonyms: adiadochokinesis; cerebellar ataxias; Cerebellar Dysmetria; Cerebellar Hemiataxia; Cerebellar Incoordination; Cerebellar Incoordinations
Parent terms: is a hereditary ataxia; is a Spinocerebellar Ataxias
Child terms with annotated genes: autosomal recessive cerebellar ataxia (53); episodic ataxia type 5 (2); episodic ataxia type 6 (1); hypomyelinating leukodystrophy 8 (1); ITM2B-related cerebral amyloid angiopathy 2 (1); cerebellar ataxia, neuropathy, and vestibular areflexia syndrome (1); cerebellofaciodental syndrome (1); 3-methylglutaconic aciduria type 5 (1); short-rib thoracic dysplasia 9 with or without polydactyly (1); familial hemiplegic migraine 1 (1); Gillespie syndrome (1); Gordon Holmes syndrome (2); autosomal dominant cerebellar ataxia (47)
